Organism: Homo sapiens
Source: Enrichr library BioPlex 2017
Set type: proteins that physically interact with the named protein or belong to its complex
Resource: http://bioplex.hms.harvard.edu/

Genes (27):
ABHD14A, ANKRD46, B2M, BACE2, C1QL1, CANX, CDC50A, CNTNAP3B, DIPK1A, DPAGT1, ENTPD7, FCGRT, FNDC3A, ITGA7, KCNJ8, LMAN2L, MAN1A2, MAN2A2, MIA2, NCEH1, PLXNA2, POMT1, SEMA4F, STIM1, SUSD5,
TMEM59L, TMEM67

Set: CD1E
